GO term: SIN/MEN two-component GAP complex
Species: Schizosaccharomyces pombe
Database: Gene Ontology annotations
Description: A protein complex that acts as a two-component GTPase-activating protein for the Tem1/Spg1 GTPase, thus regulating a signal transduction cascade (the mitotic exit network, MEN, in budding yeast; the septation initiation network, SIN, in fission yeast), which is required for mitotic exit and cytokinesis. The complex keeps the GTPase inactive until the spindle is properly oriented, thus inhibiting MEN/SIN activation.
Identifier: GO:1990334
Parent terms: is a GTPase activator complex; part of spindle pole body
Aspect: cellular component
Evidence codes: IBA biological aspect of ancestor; IEA electronic annotation; IPI physical interaction

Genes annotated directly (2):
- byr4 (two-component GAP Byr4): part of, IPI PMID:9742395; IPI with cdc16 PMID:9742395; IEA; IBA
- cdc16 (two-component GAP Cdc16): part of, IPI PMID:9742395; IPI with byr4 PMID:9742395; IEA
